# TAP binding (GO:0046977)

Organism: Mus musculus
Source: miEAA, GO Annotations indirect mature

microRNAs (19):
mmu-miR-331-3p mmu-miR-291b-5p mmu-miR-181a-5p mmu-miR-335-5p mmu-miR-181b-5p mmu-miR-1968-5p mmu-miR-3473c mmu-miR-181c-5p mmu-miR-409-3p mmu-miR-3058-5p mmu-miR-126a-5p mmu-miR-486a-5p mmu-miR-181d-5p mmu-miR-324-3p mmu-miR-3074-1-3p mmu-miR-291a-5p mmu-miR-328-3p mmu-miR-673-3p mmu-miR-486b-5p
